Organism: Mus musculus
Source: Enrichr library MGI Mammalian Phenotype 2017
Set type: genes associated with a phenotype

Genes (72):
Bcat2, Agpat2, Mc2r, Scd1, Irx3, Plin1, Gpam, Dnajc3, Gnas, Akap9, Pnlip, Pfas, Nsun2, Mapk8, Duox2, Hmga2, Rbl1, Sox9, Tnf, Ddr2, Mchr1, Kat6b, Snord116, Ptpn1, Ncor1,
Mark2, Klf3, Arhgef11, Eif2b5, Arid5b, Pip4k2b, Irs1, Adipor2, Dok1, Slurp1, Lypd3, Col1a1, Tsc22d3, Dgat1, Lmna, Pnrc2, Crebbp, Gpr50, Clps, Gpr21, Fto, Mogat2, Col2a1, Cnr1, Pknox1,
Arsb, Rgn, Pde3b, Pcna, Esrra, Slc30a7, Tlr4, Mstn, Umod, Prkar2b, Cd36, Gsk3a, Arrdc3, Cltrn, Maf1, Pck1, Sdc3, Sertad2, Cnot3, Adcy3, Akt1, Idua

Gene list: MP:0005459 decreased percent body fat/body weight
